TG(18:0/20:3n6/o-18:0)
Homo sapiens, Harmonizome dataset HMDB Metabolites of Enzymes

Link: http://www.hmdb.ca/metabolites/HMDB45180
Set type: metabolite
Association: protein-metabolite associations by manual literature curation
Measurement: association by literature curation

Genes (34):
- MTTP (microsomal triglyceride transfer protein)
- CETP (cholesteryl ester transfer protein)
- DGAT2 (diacylglycerol O-acyltransferase 2)
- MOGAT1 (monoacylglycerol O-acyltransferase 1)
- CES1 (carboxylesterase 1)
- CEL (carboxyl ester lipase)
- MOGAT3 (monoacylglycerol O-acyltransferase 3)
- LIPE (lipase E, hormone sensitive type)
- CPT2 (carnitine palmitoyltransferase 2)
- PNLIPRP1 (pancreatic lipase related protein 1)
- LIPC (lipase C, hepatic type)
- CPT1A (carnitine palmitoyltransferase 1A)
- P4HB (prolyl 4-hydroxylase subunit beta)
- PNPLA3 (patatin like domain 3, 1-acylglycerol-3-phosphate O-acyltransferase)
- APOA1 (apolipoprotein A1)
- APOC3 (apolipoprotein C3)
- LPL (lipoprotein lipase)
- MGLL (monoglyceride lipase)
- CD36 (CD36 molecule (CD36 blood group))
- PNLIP (pancreatic lipase)
- APOE (apolipoprotein E)
- APOA4 (apolipoprotein A4)
- DGAT1 (diacylglycerol O-acyltransferase 1)
- LIPG (lipase G, endothelial type)
- LIPF (lipase F, gastric type)
- APOB (apolipoprotein B)
- PNPLA4 (patatin like domain 4, phospholipase and triacylglycerol lipase)
- SLC27A1 (solute carrier family 27 member 1)
- APOA5 (apolipoprotein A5)
- CPT1B (carnitine palmitoyltransferase 1B)
- PLB1 (phospholipase B1)
- LIPA (lipase A, lysosomal acid type)
- PNLIPRP2 (pancreatic lipase related protein 2 (gene/pseudogene))
- MOGAT2 (monoacylglycerol O-acyltransferase 2)
